Organism: Danio rerio
Source: FishEnrichr library GO Biological Process GeneRIF Predicted zscore
Set type: genes predicted for the term from their co-expression with genes already linked to it

Genes (101):
abcc6a, ackr3b, adgra2, amotl2a, bmp3, cav1, cavin1b, ccdc80, cdh2, cdh5, cdon, cemip2, col11a2, col12a1a, col12a1b, col18a1a, col1a1b, col9a1b, crabp2a, creb3l2, cyp26b1, dlx3b, dpt, dusp6, dysf,
ednraa, egf, eng, entpd5a, ephb4b, erbb2, fbn3, fgfr2, fgfr3, fn1a, fosl2, frem1b, fzd2, fzd7a, gli2a, gli2b, gna12a, hapln1a, hes1, hey1, hmcn2, hspg2, igf2b, igf2bp1, igfbp3,
ihhb, il6st, inppl1a, itgb1a, jag1b, klf6a, krt8, lamb1a, lgr4, loxl3b, lrp5, ltbp3, macf1a, mdka, meis1b, mmp11b, mmp14a, mmp14b, mmp15a, mmp15b, mmp2, myh10, net1, notch1b, pard6gb,
pdgfra, pdgfrb, plod1a, prdm5, quob, rasl11b, sdc2, sec31a, selenon, sema3d, serpine1, serpinh1b, shhb, slit3, smad1, sox9a, sparc, spry4, sulf1, tbx2b, tgfb1a, tgfb3, vclb, wls, wnt11,
wnt5b

Set: fin morphogenesis (GO:0033334)
